Organism: Rattus norvegicus
Source: Gene Ontology annotations
Aspect: biological process
Evidence codes: IBA biological aspect of ancestor; IEA electronic annotation; IGI genetic interaction

Genes annotated directly (5):
- Kif1a (kinesin family member 1A): involved in, IGI with Kif1c, Kif1b (occurs in sensory neuron of dorsal root ganglion) PMID:28426968; IBA; IEA
- Kif1b (kinesin family member 1B): involved in, IGI with Kif1a, Kif1c (occurs in sensory neuron of dorsal root ganglion) PMID:28426968; IBA; IEA
- Kif1c (kinesin family member 1C): involved in, IGI with Kif1a, Kif1b (occurs in sensory neuron of dorsal root ganglion) PMID:28426968; IBA; IEA
- Kif5a (kinesin family member 5A): involved in, IGI with Kif5b (occurs in sensory neuron of dorsal root ganglion) PMID:28426968
- Kif5b (kinesin family member 5B): involved in, IGI with Kif5a (occurs in sensory neuron of dorsal root ganglion) PMID:28426968

GO term: retrograde neuronal dense core vesicle transport
The directed movement of neuronal dense core vesicles along axonal microtubules towards the cell body.
Identifier: GO:1990049
Synonyms: retrograde dense core granule trafficking; retrograde dense core granule transport
Parent terms: is a retrograde axonal transport; is a vesicle transport along microtubule; is a dense core granule cytoskeletal transport
